GO Biological Process Annotations 2015
Organism: Homo sapiens
Source: Harmonizome

GMDS, GFUS ('de novo' gdp-l-fucose biosynthetic process; The chemical reactions and pathways resulting in the formation of GDP-L-fucose from GDP-D-mannose via GDP-4-dehydro-6-deoxy-D-mannose, requiring the functions of GDP-mannose 4,6-dehydratase (EC:4.2.1.47) and GDP-L-fucose synthase (EC:1.1.1.271). (Gene Ontology, GO_0042351))
ADM, BMPR2, LEP (negative regulation of vasoconstriction; Any process that stops, prevents, or reduces the frequency, rate or extent of vasoconstriction. (Gene Ontology, GO_0045906))
ABCA2, SCP2 (regulation of intracellular cholesterol transport; Any process that modulates the frequency, rate or extent of the directed movement of cholesterol within cells. (Gene Ontology, GO_0032383))
DICER1 (hair follicle cell proliferation; The multiplication or reproduction of hair follicle cells, resulting in the expansion of a cell population. (Gene Ontology, GO_0071335))
PRKCD (positive regulation of sphingomyelin catabolic process; Any process that activates or increases the frequency, rate or extent of sphingomyelin catabolic process. (Gene Ontology, GO_2000755))
KPNA3, NUP153 (multi-organism nuclear import; A nuclear import which involves another organism. (Gene Ontology, GO_1902594))
ASIC3 (enterobactin transport; The directed movement of the siderochrome enterobactin, a cyclic trimer of 2, 3 dihydroxybenzoylserine into, out of or within a cell, or between cells, by means of some agent such as a transporter or pore. (Gene Ontology, GO_0042930))
EARS2, EPRS1 (glutamyl-trna aminoacylation; The process of coupling glutamate to glutamyl-tRNA, catalyzed by glutamyl-tRNA synthetase. In tRNA aminoacylation, the amino acid is first activated by linkage to AMP and then transferred to either the 2'- or the 3'-hydroxyl group of the 3'- adenosine residue of the tRNA. (Gene Ontology, GO_0006424))
AMPD3, HPRT1, NT5E, NUDT9, PRTFDC1 (purine ribonucleoside monophosphate catabolic process; The chemical reactions and pathways resulting in the breakdown of purine ribonucleoside monophosphate, a compound consisting of a purine base linked to a ribose sugar esterified with phosphate on the sugar. (Gene Ontology, GO_0009169))
NLGN1, SYNJ1, TOR1A (positive regulation of synaptic vesicle endocytosis; Any process that activates or increases the frequency, rate or extent of synaptic vesicle endocytosis. (Gene Ontology, GO_1900244))
CARTPT, NPFF (somatostatin secretion; The regulated release of somatostatin from secretory granules in the D cells of the pancreas. (Gene Ontology, GO_0070253))
ITK, TXK (nk t cell differentiation; The process in which a precursor cell type acquires the specialized features of a NK T cell. (Gene Ontology, GO_0001865))
ATP2B4 (regulation of cellular amine catabolic process; Any process that modulates the frequency, rate or extent of the chemical reactions and pathways leading to the breakdown of amines. (Gene Ontology, GO_0033241))
ABCA2, SCP2 (regulation of intracellular sterol transport; Any process that modulates the frequency, rate or extent of the directed movement of sterols within cells. (Gene Ontology, GO_0032380))
GCLM (positive regulation of glutamate-cysteine ligase activity; Any process that activates or increases the activity of glutamate-cysteine ligase, typically by lowering its sensitivity to inhibition by glutathione and by increasing its affinity for glutamate. (Gene Ontology, GO_0035229))
AVP, AVPR1A, BCL2, CA2, CA7 (regulation of cellular ph reduction; Any process that modulates the frequency, rate, or extent of a process that reduces the internal pH of a cell. (Gene Ontology, GO_0032847))
AMPD3, HPRT1, NT5C1A, NT5E, NUDT9, PRTFDC1 (purine nucleoside monophosphate catabolic process; The chemical reactions and pathways resulting in the breakdown of purine nucleoside monophosphate, a compound consisting of a purine base linked to a ribose or deoxyribose sugar esterified with phosphate on the sugar. (Gene Ontology, GO_0009128))
CA2, SLC26A6 (positive regulation of dipeptide transport; Any process that activates or increases the frequency, rate or extent of dipeptide transport. (Gene Ontology, GO_2000880))
DPM3, DPY19L1, DPY19L2, DPY19L3, DPY19L4 (protein c-linked glycosylation via 2'-alpha-mannosyl-l-tryptophan; The glycosylation of a peptidyl-tryptophan residue by the transfer of alpha-mannopyranose from dolichyl-activated mannose to the indole ring. (Gene Ontology, GO_0018406))
DNMT1, DNMT3A, DNMT3B, TRDMT1 (c-5 methylation of cytosine; The covalent transfer of a methyl group to C-5 of cytosine in a DNA molecule. (Gene Ontology, GO_0090116))
MSH2 (negative regulation of reciprocal meiotic recombination; Any process that decreases the frequency, rate or extent of recombination during meiosis. Reciprocal meiotic recombination is the cell cycle process in which double strand breaks are formed and repaired through a double Holliday junction intermediate. (Gene Ontology, GO_0045128))
ABL1, ATP5IF1, CASP1 (mitochondrial depolarization; The process in which the membrane potential of the mitochondria changes in the depolarizing direction from the resting potential, from negative to positive. (Gene Ontology, GO_0051882))
DOCK2, ELF4, IL15 (alpha-beta t cell proliferation; The expansion of an alpha-beta T cell population by cell division. (Gene Ontology, GO_0046633))
MAPK10, MAPK8, MAPK8IP1, MAPK9 (jun phosphorylation; The process of introducing a phosphate group into a JUN protein. (Gene Ontology, GO_0007258))
F11, F12, KLKB1, PLG (positive regulation of fibrinolysis; Any process that activates, maintains or increases the frequency, rate or extent of fibrinolysis, an ongoing process that solubilizes fibrin, resulting in the removal of small blood clots. (Gene Ontology, GO_0051919))
FOXL2 (somatic sex determination; The determination of sex and sexual phenotypes in an organism's soma. (Gene Ontology, GO_0018993))
P2RX7, SLC25A17 (nad transport; The directed movement of nicotinamide adenine dinucleotide into, out of or within a cell, or between cells, by means of some agent such as a transporter or pore; transport may be of either the oxidized form, NAD, or the reduced form, NADH. (Gene Ontology, GO_0043132))
SLC2A5 (fructose transport; The directed movement of fructose into, out of or within a cell, or between cells, by means of some agent such as a transporter or pore. Fructose exists in a open chain form or as a ring compound. D-fructose is the sweetest of the sugars and is found free in a large number of fruits and honey. (Gene Ontology, GO_0015755))
MYCBP2, NRP1, PLXNA3, SEMA3A, SEMA3F (branchiomotor neuron axon guidance; The process in which a branchiomotor neuron growth cone is directed to a specific target site. Branchiomotor neurons are located in the hindbrain and innervate branchial arch-derived muscles that control jaw movements, facial expression, the larynx, and the pharynx. (Gene Ontology, GO_0021785))
BPIFA1 (regulation of liquid surface tension; Any process that modulates the surface tension of a liquid. Surface tension is the property that makes a liquid behave as if it had an elastic skin on its surface at the interface with a gas or an immiscible liquid. (Gene Ontology, GO_0050828))
